Organism: Homo sapiens
Source: Harmonizome dataset Pathway Commons Protein-Protein Interactions
Set type: interacting protein
Association: protein-protein associations from low-throughput or high-throughput protein-protein interaction data
Measurement: association by data aggregation

Genes (2):
SLC35F6, HMGCL

Gene set: MS4A7
membrane-spanning 4-domains, subfamily A, member 7. This gene encodes a member of the membrane-spanning 4A gene family, members of which are characterized by common structural features and similar intron/exon splice boundaries and display unique expression patterns in hematopoietic cells and nonlymphoid tissues. This family member is associated with mature cellular function in the monocytic lineage, and it may be a component of a receptor complex involved in signal transduction. This gene is localized to 11q12, in a cluster of other family members. At least four alternatively spliced transcript variants encoding two distinct isoforms have been observed. [provided by RefSeq, Jul 2008] (NCBI Entrez Gene Database, 58475)
Link: http://www.ncbi.nlm.nih.gov/gene/58475
